# EAST syndrome

Organism: Mus musculus
Source: Rat Genome Database disease ontology annotations
Evidence codes: IAGP association of genotype and phenotype; ISO sequence orthology

A syndrome characterized by seizures, sensorineural deafness, ataxia, mental retardation, and electrolyte imbalance and has material basis in homozygous or compound heterozygous mutation in the KCNJ10 gene on chromosome 1q23.

Genes annotated directly (1):
- Kcnj10 (potassium inwardly-rectifying channel, subfamily J, member 10): IAGP from MouseDO; ISO from CTD; ISO from OMIM; 2 more

Identifier: DOID:0060484
Synonyms: epilepsy, ataxia, sensorineural deafness and tubulopathy; seizures, sensorineural deafness, ataxia, intellectual disability, and electrolyte imbalance syndrome; seizures, sensorineural deafness, ataxia, mental retardation and electrolyte imbalance; SESAMES; SeSAME syndrome
Parent terms: is a autosomal recessive disease; is a sensorineural hearing loss; is a intellectual disability; is a visual epilepsy; is a syndrome
